Organism: Homo sapiens
Source: DrugCentral

Targets (20):
- LYN (LYN proto-oncogene, Src family tyrosine kinase): inhibitor; pIC50 9.62; kinase
- KDR (kinase insert domain receptor): inhibitor; pIC50 8.824; kinase
- CDK8 (cyclin dependent kinase 8): inhibitor; pKd 8.17; kinase
- RIPK2 (receptor interacting serine/threonine kinase 2): pIC50 8.17; kinase
- PDGFRB (platelet derived growth factor receptor beta): pIC50 8.92; kinase
- RIPK3 (receptor interacting serine/threonine kinase 3): inhibitor; pKi 8.8; kinase
- CDK19 (cyclin dependent kinase 19): inhibitor; pKd 7.92; kinase
- RET (ret proto-oncogene): pIC50 7.59; kinase
- FGFR4 (fibroblast growth factor receptor 4): pIC50 8.15; kinase
- BCR (BCR activator of RhoGEF and GTPase): inhibitor; mechanism of action; kinase
- KIT (KIT proto-oncogene, receptor tyrosine kinase): inhibitor; pIC50 7.903; kinase
- FGFR3 (fibroblast growth factor receptor 3): pIC50 8.03; kinase
- ABL1 (ABL proto-oncogene 1, non-receptor tyrosine kinase): inhibitor; mechanism of action; pIC50 9.432; kinase
- SRC (SRC proto-oncogene, non-receptor tyrosine kinase): pIC50 8.52; kinase
- FGFR2 (fibroblast growth factor receptor 2): pIC50 8.89; kinase
- PDGFRA (platelet derived growth factor receptor alpha): inhibitor; pIC50 8.959; kinase
- CSK (C-terminal Src kinase): inhibitor; pIC50 8.268; kinase
- RIPK1 (receptor interacting serine/threonine kinase 1): inhibitor; pIC50 7.92; kinase
- FLT3 (fms related receptor tyrosine kinase 3): pIC50 9.52; kinase
- FGFR1 (fibroblast growth factor receptor 1): inhibitor; pIC50 8.658; kinase

Compound: ponatinib
